Multiple Epiphyseal Dysplasia
Homo sapiens, Enrichr library GeDiPNet 2023

Set type: genes associated with a disease
Resource: http://gedipnet.bicnirrh.res.in/

Genes (25):
- ADAMTSL2 (ADAMTS like 2)
- BCL2 (BCL2 apoptosis regulator)
- CHST3 (carbohydrate sulfotransferase 3)
- COL11A1 (collagen type XI alpha 1 chain)
- COL2A1 (collagen type II alpha 1 chain)
- COL9A1 (collagen type IX alpha 1 chain)
- COL9A2 (collagen type IX alpha 2 chain)
- COL9A3 (collagen type IX alpha 3 chain)
- COMP (cartilage oligomeric matrix protein)
- DLL3 (delta like canonical Notch ligand 3)
- EIF2AK3 (eukaryotic translation initiation factor 2 alpha kinase 3)
- FLNA (filamin A)
- FLT1 (fms related receptor tyrosine kinase 1)
- GLB1 (galactosidase beta 1)
- HSPG2 (heparan sulfate proteoglycan 2)
- KDR (kinase insert domain receptor)
- KIF7 (kinesin family member 7)
- MATN3 (matrilin 3)
- PEX7 (peroxisomal biogenesis factor 7)
- PHYH (phytanoyl-CoA 2-hydroxylase)
- SLC26A2 (solute carrier family 26 member 2)
- SOST (sclerostin)
- TRAPPC2 (trafficking protein particle complex subunit 2)
- TRPV4 (transient receptor potential cation channel subfamily V member 4)
- VEGFA (vascular endothelial growth factor A)
